schwann
Homo sapiens, Harmonizome dataset GeneRIF Biological Term Annotations

Set type: biological term
Association: gene-biological term associations from literature-supported statements describing functions of genes
Measurement: association by literature curation

Genes (67):
ACKR5, ADAM17, ADAM22, ADGRG6, AGO3, AKT1, AMOT, ATP1A3, BDNF, CD1D, CD209, CDH1, CDKN2A, CHD4, CHST1, CNTF, DAG1, DICER1, DOCK7, EGFR, EGR2, ERBB2, ERBB3, FABP7, FGFR1,
FGFR2, FOXD3, FXN, GDAP1, GJB1, HMGCR, HOXC11, HOXC6, IL4, ITGA7, JUN, KIT, LGALS1, LGI4, LITAF, LNX1, LTA, MIR204, MTMR2, NCAM1, NES, NF1, NF2, NFKB1, NOTCH1,
NRG1, NRN1, NTF3, NTRK3, PHEX, PMP22, PRKAR1A, RALA, S100B, SBF2, SERPINF1, SKI, SMARCA4, SOX10, TGFB1, TNF, TTR
